Organism: Escherichia coli K-12
Source: Gene Ontology annotations
Aspect: biological process
Evidence codes: IBA biological aspect of ancestor; IMP mutant phenotype

Genes annotated directly (1):
- ccp (cytochrome c peroxidase): acts upstream of or within, IMP PMID:28696311 | involved in, IBA

Further genes annotated to more specific terms (4):
ahpC, katG, ahpF, katE

GO term: hydrogen peroxide metabolic process
The chemical reactions and pathways involving hydrogen peroxide (H2O2), a potentially harmful byproduct of aerobic cellular respiration which can cause damage to DNA.
Identifier: GO:0042743
Synonyms: H2O2 metabolic process; hydrogen peroxide metabolism
Parent terms: is a reactive oxygen species metabolic process
Child terms with annotated genes: hydrogen peroxide catabolic process (4)
